# Chronic Lymphocytic Leukaemia Refractory

Organism: Homo sapiens
Source: Harmonizome dataset DisGeNET Gene-Disease Associations
Set type: disease
Association: gene-disease associations curated from genetic association studies
Measurement: genetic association by data aggregation from genome-wide association and other genetic association studies

Genes (18):
PIK3CB, PNP, NOTCH1, TP53, CD52, PIK3CA, KRT20, SYK, BIRC3, KALRN, IBTK, MCL1, BCL2, PIK3CD, PIK3CG, BTK, SF3B1, MS4A1

Link: https://www.disgenet.org/browser/0/1/0/C0278791
